Organism: Homo sapiens
Source: Harmonizome dataset Pathway Commons Protein-Protein Interactions
Set type: interacting protein
Association: protein-protein associations from low-throughput or high-throughput protein-protein interaction data
Measurement: association by data aggregation

Genes (498):
CPSF2, UBC, POLR1C, CEP170B, RPL23A, SMARCC1, EIF3F, EIF4B, DDX46, MYBBP1A, TSN, TJP2, MTMR12, VIPAS39, NCKIPSD, CBL, CCT5, HKDC1, ILF2, INTS1, DDX5, RPL24, APP, DDX47, RPL23,
CCDC6, TCEA1, POLR2J, GARRE1, CPSF7, SNRPD1, SLIRP, EPRS1, DENND4A, DUS3L, POLR3A, SRSF1, GTF2I, SF3A3, NF1, PRPF19, DNAJC9, NOC4L, CDK16, STAM, SRSF9, DBR1, ILF3, RTRAF, HNRNPH1,
SRGAP2, EIF3D, EIF4H, DDX39B, RARS1, POLR2A, USP10, TOP1, FUBP1, SPATS2L, MAST2, RPS17, HMGB2, LIMA1, CCDC124, CCAR1, PLEKHA5, TBC1D22A, XRN2, IMP3, H1-2, EIF5B, SNRPB2, AIMP1, FARP1,
PRKDC, RPL35, PEG10, PPFIBP1, GPKOW, HGS, BRAF, RALGPS2, TANC2, HDLBP, WNK1, SUPT5H, YWHAQ, CSNK2B, IRS4, TRIM32, AP2A1, HNRNPLL, TAF15, NUDT21, RPL22, POP1, DAZAP1, SSB, CLASP2,
DRG1, HSPA8, DOCK11, SIPA1L3, RASAL2, RTCB, CRTC2, ARAF, PUS1, NME1, SH3RF3, YWHAG, USP54, RPL3, HNRNPAB, HNRNPK, RPL17, MAP4, MICU1, EIF2S3, GUF1, EFTUD2, CPSF6, ARRB1, QARS,
YWHAH, HNRNPA0, TCP1, NME2, SGPL1, CCT2, RAB11FIP1, FASTKD2, LRPPRC, CYFIP2, SNRNP200, ZC3H15, HNRNPR, MCM5, HNRNPA3, ABLIM1, SF3B1, NOLC1, MTREX, PPM1H, PLK1, RPS25, SUPT6H, TFB2M, RPS11,
FUS, RPS3, EIF4E, GEMIN5, CCT6A, POLR2C, POLRMT, CLPB, TBC1D5, RSL1D1, BLTP3B, STK3, CDC42EP1, TRMT61A, ABT1, DPY30, DDX6, TP53BP2, CSDE1, SRSF4, RRP12, RPL26, HDAC4, INTS2, HNRNPA2B1,
RCC1, CHCHD1, FXR1, SNRPD2, IRS2, DDX18, EIF3A, TSC2, RPS13, RBM3, DDX54, CDK18, ASF1A, ELAVL1, RPL5, SART1, HDAC5, ZNF787, TFAM, DDX1, PRMT1, RBM39, LUZP1, ZC3HAV1, TSLIG3B,
SF3B2, FEN1, RPL27A, YWHAZ, FN1, NELFCD, RPS3A, PKP2, KIAA1671, ASPH, RBMX, ALYREF, TFPI, PAK4, TRMT2A, SHKBP1, RNMT, MOGS, MARCKS, TUBA1C, CAPRIN1, SRP14, CYLD, SACK1B, MARK3,
SNRPD3, INTS6, RPS15A, RPP30, RPS26, GTPBP10, SND1, TOX4, SUPT4H1, H3-3A, RAPGEF6, TRIM28, GRIP1, HMGB1, EWSR1, LARP1, RPS2, CLASP1, EML4, SFPQ, GIGYF2, RPS10, IGF2BP3, PLEKHA7, POLR2H,
U2SURP, U2AF2, RPS14, P4HB, CDK2, RPS4X, RPS24, BAD, IMPDH2, PPP1R10, CDC5L, SRSF2, RPS7, SUPV3L1, SRPRA, H4C6, U2AF1, TTC28, RPS29, TSLIG3A, HSDL2, FBL, HDAC7, NAV1, RPN1,
G3BP1, PFKFB2, SUB1, ME2, MAP2K1, MED17, SAMD4B, MPHOSPH10, RAF1, EXO1, REEP4, R3HDM1, TARDBP, LMO7, TBC1D4, POLR3C, KHDRBS1, BYSL, PHLDB2, LUC7L3, PIP4K2A, KLC4, CEP170, HNRNPU, HECW2,
STRAP, HMGB3, KIAA0930, TSR1, KIF1B, MARS1, SRSF3, PRP4K, SNRPE, RPS4Y1, SORBS1, RPL8, EIF4E2, DDX21, RPS9, PGD, SSBP1, TMEM214, LRRC47, DKC1, EIF2S2, USP7, RBM14, RPS8, SNRNP70,
LUC7L2, IGF2BP1, RAB11FIP2, KHSRP, NARS1, ATP1A1, MRPS12, POLR2B, DDX3X, LSM14A, UBAP2L, PPP1CA, SF3B3, DMTN, LRRC59, GTF2F2, PABPN1, PARP8, RPS12, SH3RF1, EIF3C, HNRNPA1, CKAP5, EMG1, IARS1,
APEX1, NONO, TRMT112, G3BP2, GAPVD1, ZFP36L2, VPS33B, CCT4, SERBP1, SRSF6, PRPF6, XRCC6, CRTC3, AGAP3, PECR, CIRBP, EIF4A1, DDX17, PPP2R5D, HEXIM1, ZCCHC8, ERCC3, HS2ST1, SORBS2, TRMT6,
RPS28, RECQL5, MAP2K2, HEXIM2, TCEA2, NELFE, INTS10, CNP, EHHADH, NADK, RPL38, SMU1, POLR3D, SAMD4A, SRSF5, SYNCRIP, HNF4A, POLR2E, YWHAE, RTKN, SNRPA, PI4KB, CCT3, PLOD1, KARS1,
PUS7, XRCC5, ABCF1, ARHGEF2, USP39, CAMKK1, SF3A1, MED27, SRP9, DHX9, API5, TPD52L1, ACOT9, PSPC1, EIF3L, GTF2B, DENND1A, SNRPC, EPB41L3, SF3B5, CWF19L1, PUM1, EDC3, DENND4C, GTF2H1,
SRSF7, GTPBP1, IGF2BP2, CPSF1, YWHAB, IK, EXOSC4, DHX15, ACLY, NMT1, SUMO2, BAIAP2, AKAP8, TUBB, ZC3H4, MARK2, EIF4G1, HNRNPM, HNRNPD, MCM3, NUCLEOLIN, PRMT5, PTPN14, PIK3C2A, RBM42,
RPS6, CDC25C, VARS2, PPFIA1, EIF2S1, LUC7L, PEG3, R3HDM2, USP8, CDK17, KIF1C, TBC1D1, TBC1D22B, MAP3K2, PTPN13, RPS23, RICTOR, DHRS2, FOXO3, PRPF8, RBM10, CCT7, KSR1, AIMP2, RPL31,
RPS18, INTS12, DDX55, GIGYF1, MARK1, DHX16, POP5, NSUN2, NCKAP1, NELFB, DHX38, SHROOM3, ESF1, NOP9, AMPD2, HNRNPL, HNRNPDL, HSPA9, KLC2, SCAF4, SH3PXD2A, TJP1, DARS1

Gene list: NELFA
negative elongation factor complex member A. This gene is expressed ubiquitously with higher levels in fetal than in adult tissues. It encodes a protein sharing 93% sequence identity with the mouse protein. Wolf-Hirschhorn syndrome (WHS) is a malformation syndrome associated with a hemizygous deletion of the distal short arm of chromosome 4. This gene is mapped to the 165 kb WHS critical region, and may play a role in the phenotype of the WHS or Pitt-Rogers-Danks syndrome. The encoded protein is found to be capable of reacting with HLA-A2-restricted and tumor-specific cytotoxic T lymphocytes, suggesting a target for use in specific immunotherapy for a large number of cancer patients. This protein has also been shown to be a member of the NELF (negative elongation factor) protein complex that participates in the regulation of RNA polymerase II transcription elongation. [provided by RefSeq, Jul 2008] (NCBI Entrez Gene Database, 7469)
Link: http://www.ncbi.nlm.nih.gov/gene/7469
